ZNF709 (zinc finger protein 709)
Homo sapiens, ChEA3 tissue library, retina

Content: genes co-expressed with the factor in samples of this tissue

Co-expressed genes (300):
ZNF418, ZNF420, WNK3, ZNF253, ZNF136, ZNF880, ZNF780B, ZFP30, BRWD1, ZNF737, ZNF543, AC074141.3, ZNF577, ZNF254, ZNF536, ZNF491, HSDL1, GPRASP3, ZFP14, GPM6B, ZNF763, ZNF181, ZNF606, ZNF772, PAK3,
ZNF417, DYRK1A, ZNF594, POLI, LRRC49, ZNF14, MINDY2, PEX1, ZNF302, INTS6L, BCLAF3, NEXMIF, ZNF841, TARS3, RPS6KA6, EPB41L5, TXNDC16, ZNF160, ZFP28, TIAM1, ZNF24, DOP1A, ANKRD46, SOCS7, ZNF329,
ZNF610, DMXL2, PNMA8A, ZNF256, ZNF283, RSBN1, ZNF844, PEG3, ZNF134, ZIK1, ZIM2, ELF2, ZNF229, CHD6, ZNF790, MORC3, CECR2, PCMTD2, ZNF441, NLGN4X, NAP1L3, ZNF573, BRD10, ZNF776, ZNF569,
AKAP7, ZNF540, ANKRD12, ZNF518A, RSBN1L, TTBK2, ZNF91, TMEM220, ZNF260, ZNF781, KDM6A, ZNF555, MSI2, DENND4A, HEATR5B, ZNF700, PCYT1B, CHD9, MICU3, ZNF43, FBXO3, ZNF415, SLAIN1, ATRX, MTURN,
PIAS1, ABCA5, ICA1L, FAM161A, PAK5, BRWD3, ZNF112, SP4, EML5, FBXL5, TTC3, OLFM3, AGO4, TADA2A, ZFAND4, RAB39B, BACH1, UNC79, ZFP1, ALG10B, AMY2B, PPM1A, RHOT1, CADM2, ZNF624,
SENP6, C1QTNF3, ZNF625, TTLL7, PPM1E, STAG2, ZNF432, TMX4, ZNF180, NRIP1, PCCA, CASP8AP2, PRKACB, ZNF615, ZNF627, ZNF439, DDX6, CCSAP, KHDRBS2, TAOK1, HERC1, FAM133A, CLASP2, ITSN1, KDM5B,
PDIK1L, AFTPH, TENM1, PTGR3, ZNF197, ZFP3, KLHL24, HACE1, KIF3A, KIF21A, ZNF586, CARF, MSANTD4, ATXN7L3B, LAMTOR3, KIFAP3, B3GALNT1, SSX2IP, ZNF649, GPRASP2, SDHAP1, RP11-849F2.7, HFM1, ZNF671, CTD-2666L21.1,
LETM1P2, CD47, PTPN4, CRKL, CEP44, ZNF626, ZNF443, CASD1, ZNF132, GKAP1, RABEP1, MOSMO, ZNF75D, FAM171B, CNTN4, CFAP47, EML1, EPB41, UBR3, PRPSAP2, STRBP, ZNF570, RALGAPA1, NAB1, GTF2IRD2B,
PPM1B, ZNF350, ZNF461, PTPRT, TMEM170A, C17orf75, KIF1B, CFAP91, ZNF529, PCDH11X, FEM1B, ZNF559, AGTPBP1, KCTD15, GPRASP1, SPON1, ARHGAP12, PRSS35, ZBTB24, TRAPPC8, IGSF11, PTPN13, RSF1, SCAF8, UBR1,
ZNF502, BIVM-ERCC5, TTC33, ZNF791, FSD1L, ZNF271P, EPM2AIP1, ESRRG, ZNF525, ULK2, LTN1, PPP1R9A, ZBTB44, ABHD17B, PLEKHM3, ZDHHC21, ZBTB6, SYT11, KDM3B, DENND5B, ID4, PPM1D, ZNF287, TBC1D12, PTAR1,
MRPL50, BMAL1, LRRC37B, P2RY1, TRIB2, ZNF616, ZNF516, MARCHF1, ZNF507, BTBD3, ZNF559-ZNF177, CTD-3018O17.5, KLHDC1, ZNF568, RUFY3, SAXO6, NAPSB, KIF27, RHBDL3, ZNF510, ZC3H10, UNC13B, MATCAP2, MYT1, MEGF10,
ACVR2A, FAM8A1, MARK1, PIWIL4, ZNF544, HELZ, ZNF528, ZRANB1, KIAA0232, MFSD11, CDK13, MTMR3, ZNF551, VEZF1, ZNF25, HUNK, ZNF578, KAT2B, RP11-255H23.2, EPHA3, WBP2NL, SERINC1, PHLPP1, CADM1, ZNF227
